Gene set: TFAP2C
Organism: Homo sapiens
Source: Harmonizome dataset ChEA Transcription Factor Targets (part 2 of 2)
Set type: transcription factor
Association: target gene-transcription factor associations from low-throughput or high-throughput transcription factor functional studies
Measurement: association by data aggregation
transcription factor AP-2 gamma (activating enhancer binding protein 2 gamma). The protein encoded by this gene is a sequence-specific DNA-binding transcription factor involved in the activation of several developmental genes. The encoded protein can act as either a homodimer or heterodimer with other family members and is induced during retinoic acid-mediated differentiation. It plays a role in the development of the eyes, face, body wall, limbs, and neural tube. [provided by RefSeq, Jul 2008] (NCBI Entrez Gene Database, 7022)
Link: http://www.ncbi.nlm.nih.gov/gene/7022

Genes, continued:
NCOR2, SARNP, TMEM109, TMEM97, MTNR1A, SALL3, ROBO4, DYNC2I2, ERVFRD-1, ACTN2, ITGA6, IL27, DKFZP434J0226, SPRED1, KIAA1958, HOPX, MAP1LC3B, NCOA3, BAG1, KLF3, HNRNPU, TLE1, RHBDD3, NF1, FBXO6,
PRRC2B, HMGN1, RBM38, TOP3B, TTC5, CAPZB, ATOSB, OBI1, TARS2, CMTM5, CHPT1, GNMT, GALNT18, TNFRSF10B, CISH, ZCCHC14, CRELD2, NTN3, NECTIN4, DLX3, HNF4A, CLDN7, TARDBP, CCNG2, HOXA2,
TAFA5, SEH1L, SHARPIN, SIDT1, MCM6, PFDN1, CAB39L, TSG101, FGF12, TUBA3C, ATG9B, EEIG1, GNA13, NPHS2, PRPSAP2, EIF4E3, SMIM12, WDR90, SLC30A2, BET1L, RNF2, FHL2, PLOD1, COPG2, HIGD2A,
CLSTN1, DET1, TRA2B, TAOK3, DIMT1, HYPK, NME7, ROR1, NLRX1, SLC35E2B, SPHK2, GPR153, TSNARE1, IMPA1, ZNFX1, SLC27A2, SLC15A3, GSPT1, MICU1, RREB1, CDS1, BORCS6, GLIS3, AKAP1, PITPNM2,
DGAT2, JAKMIP1, RPS6KA5, DCHS1, GMFB, PCK2, CUX1, TSPOAP1, ANK1, ABTB3, PARD3, TCF20, ALDH3B2, HAPSTR1, CAPN8, VSIG10, SAE1, UST, MCM9, BACE2, AXIN1, IFT56, CDC42EP1, UTP11, LPIN2,
RHOV, NOXO1, FBXL14, VEGFA, TRERF1, GOT1, INTS5, CSNK1E, LRRK1, MCM8, NCKAP5L, RAB25, DIDO1, SLC45A4, MPPE1, COL26A1, CCNI, FNDC5, RPAIN, RAP1GAP, C2CD2L, HS1BP3, RTRAF, MTIF3, MOB4,
SPHK1, MTMR6, PACS1, SLC25A19, NUAK2, OGFOD2, DENND10, NIBAN2, BCL7C, OXCT1, ELF2, HIC2, PHC1, TMOD3, PIGW, PLEKHA3, ADAM12, HUS1, ATF7, RAP2A, NKX2-6, SEC23B, NPAS3, RDX, KLHL40,
BBC3, GMFG, VMAC, BCAT2, SCMH1, PPP1CC, CABP1, LYRM2, EPHB4, FAM149B1, RESF1, STARD10, TBC1D22A, G3BP2, DUSP12, TASOR2, MTFP1, DUSP6, C12orf43, CABLES2, PRDM4, FAAP20, COL4A2, DNTTIP1, RARA,
KDM8, ZNRF1, ORAI3, UBP1, SH3GL1, CDO1, MACROD1, MAP3K12, GPRC5B, SPOCK3, MPRIP, PIAS3, SPRED2, BMP1, ULK2, IL24, ZCWPW1, EIF4G3, SLC25A36, OSBPL3, CLDN4, EPHA4, AMD1, TMEM63B, VPS72,
HAX1, CHRNB3, ZNF821, ZNF676, PRR7, PRDM16, SYNC, PTPRG, ANKRD39, NT5E, SH2D6, CEP55, TP53INP1, PTPRT, HIBCH, RLIM, AP3D1, CGGBP1, SERPINE2, CDK14, MTFR1L, ITFG2, TUBB3, KCNJ2, ENSA,
BMP8B, TUBB2A, TYSND1, MTUS1, ARID5B, HBEGF, RXFP2, SLBP, HDGF, EIF2AK3, TUBB, NCKAP5, DTWD2, RHOG, MYO1E, RABGGTA, SACK1F, KCNG3, DYNC2I1, STXBP1, IRAK2, SLC25A28, PLEKHA7, CD9, STRN4,
ARHGAP17, PRPF6, SRSF2, MIB2, PPP2R5E, ST3GAL4, SNX29, TMEM268, EHMT2, SLC19A2, STAT5A, P4HA2, RAB40C, PTPRU, LGALS1, L3MBTL2, ZMIZ2, HOMER2, POLG, STK24, UQCC2, TSLIG3B, POLR2F, ADAMTSL3, ZBTB18,
PRMT2IP, DCUN1D5, TM4SF19, RPS21, BRAT1, ENC1, UBE2QL1, SAMD10, LARP7, NFATC1, FNTA, ZMYND8, RAB7A, LINC00479, UBALD2, GCLC, LINC01588, LIPH, ZNF607, TUFT1, SGCA, DNAJC15, ZNF608, CTSO, SLC30A9,
TJP2, EPB41, RELL1, ATP8B1, ACTR1A, CAMKK1, PLEC, NOTCH3, NT5DC2, SLC9A8, EFNA3, PRCP, XBP1, TMEM107, PKN1, GSTA5, KLHL21, TXNDC16, SYT17, PLCB4, ZFAT, S100PBP, PARVA, THBS4, RAN,
EPB41L1, HOXA13, REST, PIGQ, MIR548H4, TAF1D, OXSR1, ACAP1, YBX1, H6PD, ZZZ3, UBC, SLC12A3, CRH, NOL11, GPALPP1, PSEN1, SLC16A1, ECE2, TMTC1, CISD1, JAG2, DPH2, UBE2T, FOXJ1,
GSK3B, QRICH2, ATOX1, CABLES1, EIF4ENIF1, CCNK, FCHO1, PPA1, RALGPS1, SLC26A9, SH3BP5, PRPS1, KLHL29, STX3, ALAD, CCSER2, SLC16A4, LTO1, BRD2, TGFBR1, CHUK, ST20, STRADA, TMEM164, YIPF4,
SHPK, ADAMTS16, RBM14, RABIF, B4GALT5, CAPN15, GNL2, GOLM2, IQCB1, TRAF3, EPS8L2, CERS2, TNIP2, EIF1AX, ANOS1, ZNF91, PHETA2, MAZ, SCD, SH3BP5L, UCHL3, NACC1, MFN2, INVS, IRF1,
IKZF2, EEIG2, WDR45, SNX2, TSPAN1, NUAK1, GSG1L, MZF1, S100A3, STRIP1, DTX2, SLC22A17, SLC16A13, CLDN11, NEO1, SNX9, HYCC1, CDC42BPB, SRMS, PCNX4, RPL38, TOR4A, HIC1, ABHD17C, SLC1A5,
HDLBP, CHAMP1, FEM1A, FOXP4, DRC10, STYXL2, WFS1, ITPKB, GTPBP2, FASTKD4, BHLHA15, MYO18A, DDX5, HTRA2, RIPK4, CRAMP1, TEN1, ARIH2, NKX6-2, REEP3, CHKA, TBL1XR1, DOCK1, NRBF2, BRINP2,
EML3, EMC10, YBX2, ZNF771, ETF1, ZNF205, MKLN1, PEPD, KLF16, SHB, BARX1, AAMDC, SEC24D, PACSIN1, WHRN, NECAP2, TBX18, TRIM58, COQ7, PPP1R16A, ACOT8, PXYLP1, MAP4K4, MEIS1, GDPD5,
ZHX2, KCTD7, SS18L1, BRMS1, TMEM168, FGGY, ZSWIM1, SPSB1, ATL2, PAQR5, HDAC6, TARBP2, CPNE3, PDXDC1, PTMA, ACADM, EXOC4, BGN, BLOC1S4, OAZ2, PRKCZ, CAP2, SLC35B3, ZNF623, STXBP6,
HSPA8, SUV39H1, KDELR3, EID2, SRSF3, MSH2, HPCA, PARP14, PPP1R9A, HES5, SYS1, DNM2, FLOT1, CDC42EP4, ALK, RB1, PPP3CC, PIGN, PCYT2, TBX15, RNASE4, PMEPA1, CENPA, TKT, DYNLT2B,
RAPGEF1, NAB1, TMPO, GNAS, SLC7A8, POLG2, LDB1, USP47, ANK3, HES7, RPS6KA2, FCHSD2, LAMC1, IL17RD, FOXK1, ALDH1A3, CRACDL, RPS11, TMEM131, MCRS1, SREK1, LRRC8A, MEF2A, FBP1, PNN,
CT62, SLC68A1, BCL7A, KLK13, FOXL1, NIPAL3, LCP1, UHRF1, TRMT11, TMEM252, ASIC3, RALGAPA2, MGAT5, ANKRD2, MIDEAS, PDE4D, FAM76A, EOLA2, TBCD, SULF2, TCF3, CAMP, EXOSC2, FAM107B, SPAG9,
ARL4C, LSM8, EFS, NR4A3, ILRUN, GMEB2, CD55, CIRBP, WNT3A, PRR15L, GLS2, FPGS, CHD3, CXADR, CHP1, PRAG1, GPR3, OCEL1, BAG2, PMM2, RAB1A, SPEG, CNR2, RGL3, TMCC3,
GCDH, DACT2, GTPBP3, CHST2, PLEKHA8P1, UPK3B, ACIN1, MAP4K5, THRB, LMBR1L, SEC24A, KIFC1, REEP4, SMPD3, LYRM4, EIF4H, TRMO, PPP1R15A, ALG12, PSCA, NDFIP2, FOXJ3, GOLGA7B, NEFL, UBLCP1,
ZFP64, DOCK10, JUNB, ARL13B, RPL22, NKAPD1, CBY3, ULK1, FRAT2, SRPRB, SLC16A5, ZNF462, XPC, CHLSN, TTC23L, ESYT2, MYCBP2, RBMXL1, SBSN, NSMCE1, DCAKD, OTX2, TFG, CCDC162P, CACNA2D2,
DNAAF10, EHBP1, GDF10, ERGIC1, RUVBL1, GOSR2, C1QL4, SLC22A23, KCNJ12, REV1, IGF2BP1, GPR137C, CCDC197, PAK6, ATP1A1, LRRC1, ADSS2, PRKAB1, USP33, DDR2, MLN, DSE, RND2, TOMM70, PPP2R5C,
LRRC8B, CERK, CFAP77, INTS8, ZNF169, LSM3, ADAMTS10, TNPO1, API5, ASB2, TAF15, RET, GIN1, SASH1, KPNB1, EIF4EBP1, UBE2V1, LIMS1, ASAP1, SH3PXD2B, MLH1, RALGDS, DACH1, TNFRSF10D, TEAD4,
GRAMD1B, GBA1, THBD, TPRN, YWHAB, COX16, CCDC42, PSME4, MRPS27, TPD52, EIF3L, ENDOD1, SLC2A6, DNAJA2, ALG14, LASP1, FGFR4, BCAS2, SLC30A3, HNRNPC, GNB1, NUP42, MARCKS, CCDC126, ID1,
SCAND1, KCNIP3, BMAL1, SLC2A5, GIPR, SPAG17, TRPM4, KAT6B, SIKE1, MAP1LC3A, PDE6C, NUDT4, ANLN, NAGK, PSMB6, HSP90AA1, SLC41A1, LRFN2, SHQ1, ARK2N, SLC35B1, CORO7, TENT4A, PTPRE, NAB2,
KDM2B, UTP25, WIF1, RELT, SPRY2, PDE11A, PARP11, B3GNT2, PSPC1, ACBD4, CRABP2, MED29, KDM1A, OCLN, ITPR1, CRISPLD2, RNF214, LIN28A, PPP1R3C, ZNF428, FGFRL1, USP28, DAP3, GJB4, SMAD3,
ITPA, POLR2M, CYP1B1, PCDHGC3, DTX2P1-UPK3BP1-PMS2P11, CBX8, DENND6B, PSMC1, CD47, GDF6, KRT3, RFC5, C5orf22, TSPAN14, YARS2, EPOP, SUPT16H, PPP1R3G, ATG2A, SYT14, TM2D1, TMEM150A, LYPD6B, ARHGAP30, INTS6,
PRMT2, CDKN2AIP, EIF4A3, ZRANB2, PCOLCE, PPP1R9B, IGSF5, VGLL4, CMTM6, EMC4, SFXN5, HK2, PRSS30P, KPTN, RASL12, KRT9, CHST3, EXOC7, SLC25A11, CIMIP2C, PNKD, SDHC, CHD5, SDC4, OSCP1,
PIKFYVE, RPL6, EBF2, TRIM44, MRM1, RAD18, TDRKH, GSX1, GNAQ, CYLD, TIPE1, TTC8, UGP2, PITPNC1, ANKRD33B, MCF2L, CNGA4, CSTF3, GRK2, POGZ, KMT5B, SNX3, ZNF689, SLC44A1, TM2D3,
UVRAG, COG3, BPNT1, CNOT3, CD14, CNKSR3, GRK5, ADARB2, SELENBP1, NOS1AP, ITPK1, PPP1R14C, SESN1, MTARC1, ANGEL2, ST13, CD96, NANS, NR3C1, PTPRN2, RAD52, RCAN3, SDHD, KLHL11, FER,
ATP2A3, CBLL1, ITGB4, STARD13, BCL2L2, PTH1R, BCL11A, SLC26A2, SYCP2, CCDC60, RGS3, KMO, EXT2, NR2F2, NEURL1, DMTN, NXPH4, ASPSCR1, RFFL, ABHD10, FREM2, LRIG2, HDIP1, EXOC6, NEK2,
WDR75, BUD23, DIPK2A, RUSC2, RPAP1, PARD6G, ESRP2, DLG5, CMTM7, SMUG1, RAB5IF, MOCS1, TFAP4, MOAP1, SMG6, CEP290, RAP1GAP2, CDCA3, ARPC1A, PPP1R27, RAC1, ZMYM2, ASAP3, AFG2A, ABCF3,
CEBPG, CACNA2D3, AMTN, RINL, LRRC8E, PADI4, PEBP1, ATP6V1C2, NSMCE2, MN1, DEPTOR, GAS7, NLGN1, CPEB2, INF2, FAF1, ZBTB8A, CENPP, ZNF444, DAB2IP, CD81, SLC25A32, MLANA, PTTG1IP, REPIN1,
LLGL2, CTTNBP2NL, PPP1R7, RAB3GAP1, RNASEH2B, DOP1B, SLC20A1, CYB561, DCLK1, OBSL1, PLEKHA2, SLC41A3, GOSR1, TECR, MYH10, MACROD2, XRN1, LRRC8D, PLGRKT, NEK3, NEK8, RNF128, ZNF638, SUPV3L1, STPG1,
HNRNPK, JADE1, GLI4, DSP, MDM4, TPM4, HAND1, MRPL47, RAI1, TP63, TIGD4, FLNB, GFM2, IP6K3, MPP3, MIDN, MFGE8, SNAP29, GRHL1, RPL31, PEA15, STX1A, ACAP3, PDLIM1, SLC25A45,
TCEANC, ZNF335, NUP58, MOB2, TBK1, PRDX3, SDCCAG8, ENOX1, JPH1, RNF126, TXNL1, TBC1D10A, CCM2, ARHGEF12, TNS3, MAPK1, REEP6, SWT1, CDCA7, MEI4, TRIP10, DGCR6, SS18L2, ZNF566, HNRNPD,
AFAP1, SHC1, PPIA, SLC16A10, CREG1, TRIM9, LGMN, TMEM184B, ANKS1B, CHSY1, TSPAN9, DDX55, OSER1, YIF1B, KCNMB4, DAPP1, GTF2IRD1, RPL27A, COBLL1, PRECSIT, SLC16A6, SH3BP1, HUNK, GRTP1, SSBP3,
SF3B1, G3BP1, MYC, RNF32, MRFAP1, TRPM1, CTSB, TPRXL, TANC1, PRSS23, MAP3K1, PTP4A1, AGAP3, PTPN21, TMPRSS4, ARHGAP8, STAM, FCHO2, GTF2A1, TMEM50A, SUGT1, VAV2, CNDP1, ANKFY1, SSRP1,
CHEK2, HYAL1, AJUBA, ALDOA, ERRFI1, CPNE4, INPP1, MTA3, LETMD1, B3GNT6, UBXN8, EXT1, SLC66A3, RADIL, S100A6, NUDT2, ELAPOR1, ATP6V1F, GPR180, HOXD1, NCAPH2, TENT2, PIP5K1A, CD58, CASP3,
S100A13, TFIP11, HDHD3, FAM169BP, FAM117A, COQ8A, UBE3B, EEF1D, TRIM62, PAX6, SPOP, BTC, PODXL, CHAF1A, ATXN7L1, KAZN, CASC3, SPATS2, MRPL52, SACK1G, BCL9L, CMTM1, ALG10, FBXO17, TMED5,
LUC7L, DCLRE1B, REXO1, TSPAN4, CYP46A1, PNP, PLA2G1B, SRGAP1, CUL4B, ZNF318, GNB2, ARHGAP29, ANKRD11, S100A16, FKBP3, CNP, MAP3K8, GDE1, HOXA3, GALC, RAB15, POGK, SUMF1, CEP68, CDC34,
SYT12, CASS4, CASKIN2, ATN1, YPEL3, CDKN1B, PRKAR2B, CCDC122, GMDS, RASSF4, HNRNPUL1, SMURF2, TMEM131L, XPO6, SAMD8, CDKN1C, LMO7, CPN1, C5orf52, STON1-GTF2A1L, CAMK2G, CAPRIN1, SRF, B4GALT6, PCBP4,
LRP1B, PPM1L, S1PR2, PLEKHF1, PXMP2, TMC1, RBBP8NL, DDAH1, PRKRIP1, SERTAD3, TACC3, LGR6, HDAC7, CPT1A, CDC50B, PGAP6, MYL12B, SLC35F3, RPTOR, ADPGK, SHROOM3, AQP9, BCAR3, GIT2, EEPD1,
PLIN3, ZNF7, PERP, CHST6, TRIB1, SPATA1, LINC02908, CBX4, B3GNT7, KCNE2, HNRNPLL, CCDC12, RAD23B, NIPA1, MON2, DPY19L3, KATNBL1, SLCO2A1, UPK2, IFT54, PATJ, IDH2, CDC6, KIF13A, PLAT,
PIANP, ARPC5, ABCC4, DYNLRB1, C2CD2, PARD3B, DNAJC28, SLC29A3, IMP3, ZFP91, KYAT1, RABL6, SPRYD4, TUBGCP3, POFUT3, HMBS, RGS10, PCSK7, CTNND2, ATP2B4, CDYL, NCCRP1, LY6E, NMRAL1, ADAMTS17,
AUTS2, DNAJA1, PHLDB2, DEPDC7, SMAP1, JARID2, ID2, APEX1, SFXN3, ASRGL1, GPD1L, SNAPC3, RNASET2, N4BP3, EIF5, COL5A1, HNRNPH1, LY6D, GPX4, OCIAD2, AK8, FUCA1, MICALL2, EEF1G, RHPN2,
HEG1, NYAP1, PLCD3, MYL2, OSGIN2, STX4, ZYX, RGS6, RER1, POLH, PACSIN3, INCENP, DOCK4, STXBP2, ORMDL3, NUP50, PIGV, EIF1B, MPHOSPH8, BCAN, MARCHF10, BAG3, WWOX, UBE2H, SRC,
ACP3, NRK, PRXL2A, CMIP, NAALADL2, INPP5A, SAP18, CIZ1, GRN, MUC1, SPMIP9, MOV10, TIMM44, SYNJ2, ZFYVE1, TMEM105, PI4KB, HEATR3, TBC1D16, AURKA, CEP170B, POLE, CLN6, LPP, EEFSEC,
MOXD1, NOTCH1, MADCAM1, URI1, LMNA, DCTN2, RBP4, SNX17, BIN1, CAVIN3, PHACTR4, C8orf58, RPS6KA1, CRYBA4, SULF1, SLC52A3, SLC44A2, MTHFD1L, RXRA, ZFP36L2, GGCT, ANXA5, CCDC47, KTN1, ETHE1,
SEC23A, ADAM10, KPNA4, RAD21, IZUMO2, GFER, DAPK3, SAMD4A, PITPNB, LMAN2, SUN1, RHOF, BCL2, TESK2, POLR1F, SLC39A4, PDGFA, LIMK2, TNFRSF19, JMJD8, MAPK9, KIF21A, IL27RA, MAP2K7, SOS1,
SYT7, SERINC5, SLC3A2, MB21D2, FERMT2, PRPF3, HPCAL1, NDUFC2, ADGRG6, LRGUK, PHF19, POLE2, LGI3, RCSD1, IFNGR1, PRRX2, SRRM1, PHF13, GJA3, CCNA2, PDPN, FAM120A2P, ERP29, FBH1, SOX3,
VPS4B, SPMAP1, ACER3, AIMP2, PLEKHG3, CDK19, TENM4, PTK2B, NFE2L2, ARFGAP1, PRKAG2, LIFR, CAPNS1, KSR2, ZNF609, PRDX6, PSMD10, TRMT9B, CCN2, DNAAF9, LAPTM4B, NKX2-3, KCNK3, PTPN3, PVT1,
ARVCF, RCBTB2, UQCR11, DAG1, SGCB, TCF7L2, DCAF7, DNAJC17, KCNG4, FBXO36, DCP1A, ABCC13, TRIM52, PDGFRA, ZNF668, MPND, BRD1, FUBP1, MCUB, MGAT1, BSPRY, LMBR1, SLC40A1, CTPS2, NPC1,
SYT11, PKP2, TRABD, VCP, COPS5, ZNF750, PDE4A, RPS18, KHNYN, BAP1, IRF9, CIB3, MAP4K1, TTC14, PCGF2, CAMTA2, FNDC3A, PLD5, ACAD9, RAB36, WNT2B, XPO1, MTHFD1, GNPTG, S1PR1,
BICD2, ANP32B, SNRNP48, LDLRAD4, SLC29A1, SUN2, MAGED1, RAD54B, ERGIC2, EZH2, ABHD17B, KLHL22, POU3F1, RRP8, CIB2, COPRS, ZAR1L, KIF24, IREB2, SUMO1, CNNM4, PPARGC1B, SMAD4, PDE4DIP, HEXA,
NDUFA5, ATF2, MGAT4A, FAM117B, NFX1, ERCC1, LOC653653, CYP19A1, GHRH, TBXAS1, CDK18, TNFSF8, BCL2L11, CCDC146, DBNDD1, DNAAF19, SNF8, FABP3, OAT, SORL1, C5orf24, IDO2, CXXC5, ZC3H11A, TFCP2L1,
ANKRD24, ASPH, N4BP2, VPS37B, BCL3, SET, TK2, FGFR2, RASA3, TJAP1, LGALSL, NTRK2, RNF103, THYN1, ERG, XYLT1, GPX1, PSMD3, AEBP1, TNRC18, TAGLN2, TGM2, WNK2, CSF3R, FADD,
SHMT1, GLCE, RRAGA, UBXN2B, PLEKHF2, GLT1D1, CXXC4, SYN3, ACOT1, DTYMK, HEY1, AOPEP, CASP7, PTPRS, POLR3K, NTN1, USF1, MAFK, FSTL3, TAF1C, CTBP2, MIOS, FBRSL1, AFF4, ZNF639,
PSMD12, TPGS1, ICOSLG, NQO2, APPL2, B4GALNT3, NEURL1B, BEGAIN, SOX8, TINF2, CDH22, ST3GAL2, MPV17, KLF7, ADAM19, BNIP3L, CS, ATP5F1A, HOMEZ, GALNT6, ZNF354B, CCDC124, LHFPL2, MYB, PTK7,
IDH1, SPARC, TRIM25, CHI3L1, PINX1, BMP4, SLC25A39, OSR1, VANGL2, LSM6, TSC22D3, TMEM230, METTL18, DMRT1, ARMC1, AKT2, ANAPC11, MED15, ARHGAP19, HEATR5A, RBFA, QTRT2, HROB, PCGF5, AIPL1,
U2SURP, CDH24, MAG, ZNF280D, SOD1, NIPBL, RNF220, RHOD, CLCN2, APOC3, SLC35A3, MAGEB3, PPP1R35, CCT6A, EFHD1, GAL3ST2, CACNA1B, STX11, TBC1D9, HADHB, SNAI1, WEE1, TP53, EHD1, CCDC77,
HSPB1, SNED1, RNF4, CATSPERG, RCC1, TFAP2C, TPST1, MPDU1, HCG27, FYRD1, KCTD9, RPL13AP20, CLMN, AFTPH, AFMID, SERPINI1, HOOK2, ZNRD2, SEMA3F, TMEM229B, DIS3, PTK2, DENND4A, GATA6, WDR5,
DNAJC14, BAMBI, CDK9, RNF149, MMP11, MLLT10, PLPP3, PIK3R2, BCAS4, RDH16, EVL, GSDME, PLXNA2, SPTB, TAF13, ESRP1, ITGB5, KIF3A, DIP2C, MYLIP, RRAS, C12orf76, AHCTF1, GSTK1, TAF5L,
SYT2, SLK, HMGA1, LBR, GRHL2, RASSF3, CYB5R3
